Regulator (lncRNA or gene): PSMG3-AS1 (PSMG3 antisense RNA 1)
Species: Homo sapiens
Database: LncTarD

Negatively regulated targets (1):
- miR-143-3p: Breast cancer, sponge, cell proliferation(+);cell migration(+); PMID 31661146
